Cell type: Medulia, Brain
Species: Mus musculus
Database: singleCellBase
Papers: DISC:a highly scalable and accurate inference of gene expression and structure for single-cell transcriptomes using semi-supervised deep learning
Tissue: Brain

Markers, PMID 32650816 (2):
Ntn1, Pax2
